Transcription factor: ZNF618 (zinc finger protein 618)
Species: Homo sapiens
Database: ChEA3 tissue library, ovary
Content: genes co-expressed with the factor in samples of this tissue

Co-expressed genes (300):
RPTOR, RP11-1212A22.1, DNAAF5, TSC2, WDR24, VWF, NOTCH3, FOXO3B, LLGL1, ZBTB12, TNRC18, LRPAP1, IRF2BPL, NPHP4, CRB2, GLIS2, EFEMP2, ADAMTS10, VASN, TCEA2, INTS1, TTYH3, VEGFB, NOTCH1, ARHGEF17,
FLRT1, LRRTM1, GAS1, MAPK8IP3, GPRC5B, PTPRS, WDR6, NRXN2, FOXP4, ZNF703, ZSCAN25, CD248, HS6ST1P1, PKD1P1, TSPAN9, WNT9A, XAB2, HCFC1, MGRN1, PCNX3, GLI2, SPSB3, EHMT1, ROR2, OBSCN,
ZBTB45P1, TBL2, B4GALNT4, IFT140, C1QL4, SSPOP, PCDHA2, LRRC4B, CICP14, ZNF710, MIB2, RBMXL3, FXYD6, PKD1P6, NAA60, TMEM132E, AHDC1, TELO2, ASPNAT, GPR20, DVL3, MXRA5Y, DAB2IP, ARMC5, PLXNB1,
MED12, RP11-697E2.12, RP11-20I23.1, ADRA2C, TCF3, SCN5A, MEGF6, ALK, ZNF786, FOXD4, TIMM29, ACTR1B, C1QTNF4, CSPG4P11, RUSF1, AL034550.1, CHTF18, SLC13A4, WFS1, PDZD4, PTPN23, WDR86, UNKL, ADGRA2, TBCD,
CREBBP, MEX3A, PDGFRB, SCAP, SEPTIN5, TPBGL, CTD-2192J16.24, RP11-496I2.7, TLE3, KCNH2, NEURL4, RP5-877J2.1, NCOR2, CMTM5, GGTLC2, KCNT1, RAX2, TLE5, LRP5, PLXND1, RAB3IL1, SETD1B, DNAJC5, CASKIN1, VPS51,
PCDH8, NNAT, SEMA3G, ARX, ARVCF, GOLGA2P7, CASKIN2, KCNC1, ACACB, ATP13A1, ALX4, CCDC71, DTX1, RP11-603B24.2, VASH1, RP13-395E19.2, JAG2, SCARF2, H4C9, NTN3, AKT1, CLIP3, WDR13, NOL4L, ISYNA1,
VWFP1, RAB11B, MAFIP, TRIL, KDM4B, CSPG4P10, TSSK2, TECPR2, LRP3, POLR2A, EHMT2, DNASE1, MATN4, BRI3P1, ABCA2, GDF5, KRABD3, TMEM39B, WDR90, CNP, MAMDC4, SGSH, CARD9, RARA, CPNE1,
SLC7A8, BRD4, RTN4R, SLC45A4, LDB1, INSR, ZIC4, FBN3, NPEPL1, DTX2P1, MAG, MED16, RXRA, EMILIN1, CCDC78, PTCH1, FNTB, FGFRL1, E4F1, PCDHB18P, ATN1, PACS2, ANAPC2, PIGQ, TSPAN32,
PCDHA7, DGKQ, TRAPPC5, ALKBH4, CPXM1, RBM10, ADAMTS7, MXD4, ARID1A, CENPVL3, CIAO3, SEMA4C, ZNF335, TMEM8B, STAB1, NHLRC4, MAU2, NISCH, EPHB4, FBXL14, ZNF423, SV2B, DMPK, CDC5L, KCNJ12,
THOC6, SDK2, ZC3H4, RBM38, TGFB3, MOV10, PPP1R13B, H4C1, PNMA8B, ANAPC5, CTDSP1, PREX1, ZMIZ1, CELSR1, RBM14-RBM4, GRK1, PPP2R3B, B4GALT7, ANKRD20A11P, SPTBN2, FOXD4L1, ANKRD13D, ERF, LMTK1, GRIK4,
TSSC4, RP11-670N15.2, VANGL2, PASK, MYO9B, DOCK6, AGAP1, CRAMP1, TNK2, SIN3B, CPNE6, HDAC4, PALD1, SNHG33, KBTBD6, WDR91, IGSF9B, FOXK1, GRM4, TCF7L1, ZNF512B, PRICKLE3, SIX6, UBAP1L, RFX1,
KLHL26, SLIT1, CACNA1B, AC009336.19, AARS2, GAK, ARHGEF40, BRF1, LIMS2, TEKT4P2, RP11-231C14.6, NOTCH4, ULK1, ELMO3, AC007389.1, BTBD17, GARS1P1, KCND3, RP11-460E7.8, RPL5P7, EEF2K, CTBP1, CLDN5, PCDHA1, SNX21
